Relations of Homo sapiens ZNF134 in curated interaction databases, through Pathway Commons

ZNF134 interacts with HNF4A (BIND) [PMID 14988562]; MAX (BIND) [PMID 12808131]; MFAP1 (IntAct) [PMID 32296183]; MYC (BIND) [PMID 12808131]; TAF1 (BIND) [PMID 12808131]; TNS2 (IntAct/BioGRID) [PMID 32296183]; TRIM41 (IntAct/BioGRID) [PMID 32296183].